Gene set: PMC10363146-41598 2023 38681 MOESM1 ESM.pdf-467-SP8 SP8
Species: Homo sapiens
Database: Enrichr library Rummagene transcription factors
Study: PMC10363146
Set type: gene sets mined from supplementary tables of open-access papers
Resource: https://rummagene.com/

Genes (33):
ADAMTS2, BCL9, C1QL2, CAPN11, CBLB, CD209, CD83, CDC5L, CEACAM3, CEACAM4, COL5A1, CXCR1, DACT1, GNB2, HNRNPA1, HNRNPA1L2, HNRNPA1L3, HSPA8, IGFLR1, KLF9, MOB3C, PABPN1, PAG1, RPH3A, RUMY1,
RUMY2, RUMY3, RUMY4, SIGLEC14, SIGLEC5, SWAP70, ZNF267, ZNF365
